Organism: Homo sapiens
Source: ChEA3 tissue library, circulatory
Content: genes co-expressed with the factor in samples of this tissue

Co-expressed genes (300):
DDX31 SUPV3L1 PALB2 RP11-55J15.2 DHX35 PDCD2L RNF133 ZNF473 ZNF180 BRAP ZBTB24 DHX37 GTPBP4 ENDOU NSUN2 TRMT61A ARHGAP45 URB2 ZSCAN25 RRP12 RAPSN CAMSAP1 CNTF CEP72 PNPT1
DDX21 UTP20 ZNF701 TOP3A ANKLE2 RIPK1 IMMP1LP2 XPO5 NOC2L RBM15 USP36 HSPA9 CSRNP1 UTP25 IRF7 DDN RRP1 NEURL3 ZKSCAN5 CEBPZ ZNFX1 DDX20 TSR1 RCL1 CDHR1
MRPS30 TRAF6 RP11-476C8.2 MYO19 TAF4B ZNF274 LRPPRC RRN3 RPUSD2 RP11-133N21.7 OASL TRAF2 IMP4 COA7 RP9P ZNF256 HERC5 AIMP2 HNF4G INO80 IPPK DDX18 NLRP9 YRDC PCP2
FAAHP1 SYT8 GPATCH1 MTOR NUP155 RP11-681L4.2 ZNF296 BRIX1 OGFR UBIAD1 PES1 GZMM MTERF3 PARD6G CHUK AMH TMEM238 DNAH14 LRRFIP1P1 SLC15A3 CH507-9B2.5 FRMD8 TTI1 ZNF57 KCMF1
ZNF670 TTC27 MATN1 MYBBP1A NOL10 CTRB2 ATAD3B CTRB1 ZNF8-ERVK3-1 FBXO28 NLE1 ZBTB2 RPF1 GMEB2 IQCB1 TTC4 MX2 DEPDC5 TYW1 GNL2 PNO1 CEBPG MAD1L1 CTC-455F18.3 LMX1B
JAK1 C3orf49 SLC25A13 CTU2 SFMBT1 RP4-641G12.3 UQCC1 HELZ2 AIRIM CFAP144P1 TOP1MT NUP98 DNAJA3 AFG3L1P ACTG1P3 RP11-331F4.4 CRCP IFT56 RRP9 MED10 CMPK2 ILKAP CCT6A2P METTL13 CHMP4C
DIDO1 MISP RP9 PUS1 LCT QNG1 PRDM10 GNG3 NKPD1 AOC2 RPS6KA1 NUP88 CLDN6 SPHK1 RIGI ZNF860 NOP56 IQCC ADGRG4 MC5R RELB C19orf48P C10orf95 LIPC DDX27
AXIN1 PTPN1 ERN1 ZNF304 SMTNL1 RSAD2 COX4I1P2 PPP2R2D IRAK2 WDR75 PPAN-P2RY11 PISD DKC1 ANKRD18A IRF5 EIF5 CH507-9B2.1 RP11-577H5.1 TEDC1 RP11-490K7.4 SAMD9 PRICKLE3 EIF3B UBE2FP1 RP11-357G3.1
GUCA1B RP11-212D19.4 ZNF525 NOM1 RRH SRMS OR1J1 HSD3B2 SLC8A2 BRPF1 POLR3E ATG4D CCDC62 ZNF407 RP13-726E6.2 OTUD7A AC016831.6 MX1 DDX55 COG3 ABCB11 NOP58 RP11-745A24.1 NOL11 ETF1
RNF148 KICS2 NPBWR1 SLC12A7 TFIP11 STX1A RP11-88I21.1 TEX10 FAM241B TADA2B NOP2 ANKMY1 POLR1B ISG15 SIRPB3P ZNF696 TARS1 PRPF31 KCNG3 ZBED4 TSSC4 BATF3 SURF6 SLC25A33 IFIT1
ULK3 ASS1P12 FAM209A SURF2 ZBTB35 ICE1 POLR3C AATF RP11-564D11.3 DASS-161H22.6 ZNF335 LRRC59 NUP153 SP6 OR7E115P SP110 RYKP1 CRIP1 ZNF165 NIP7 CMTR1 DNAAF2 UBE2FP3 TEKT1 RNF114
GALR2 BRD9 AEN UNC5CL TRIO PRSS51 ENO3 TYMP IFIT5 GFM1 PHC2 CCDC77 USP18 HUS1B UTP4 DHX38 RGS14 HERC6 TRIM14 CCT5 RP11-2C24.5 C2orf15 IQCF1 HSPA14 RMC1

Transcription factor: ZNF778 (zinc finger protein 778)
